Gene set: PTF1A human tf ARCHS4 coexpression
Species: Homo sapiens
Database: Enrichr library ARCHS4 TFs Coexp
Set type: genes whose expression correlates most with the named gene across public RNA-seq samples
Resource: http://amp.pharm.mssm.edu/archs4

Genes (299):
AAK1, AC000041.10, AC003080.4, AC003989.3, AC019050.1, AC124312.1, AC243734.1, ACACB, ADAM20, ADAMTS3, ADRA2A, AFDN, AKR1B1P1, AKT3, AMER2, AMY2A, AMY2B, ANKDD1A, ANKRD30BL, ANKS1A, ANXA4, AQP12A, AQP12B, ARHGEF10L, ARHGEF28,
ARHGEF40, B3GALNT1, B4GALT3, BACE1, BCS1L, BHLHA15, BICDL2, BRSK2, C2CD4B, C3orf52, CAB39L, CACNA1G, CAMKV, CASTOR1, CATSPERT, CBX5, CEL, CELA2A, CELA2B, CELA3A, CELA3B, CELP, CFTR, CHD7, CITED4,
CLMN, CLPS, CLPSL1, CPA1, CPA2, CPB1, CRACR2B, CRISPLD1, CRYBG3, CSNK2A3, CTA-246H3.11, CTA-331F8.1, CTA-963H5.5, CTC-527H23.1, CTRB1, CTRB2, CTRC, CTRL, CUZD1, CYP2R1, DCAF16, DHX40P1, DIP2C-AS1, DLL1, DNAAF2,
DNM3, DPYSL2, ECHDC3, EEF1B2P7, EFCAB7, EGF, EPHA7, ERO1B, ERP27, FAM218A, FARP2, FBXW8, FGFR3, GABRA3, GAREM1, GATM, GCNT1P1, GDF11, GLRX, GOLGA8B, GP2, GSG1L, HID1, HIP1R, HMGB1P35,
HOMER2, HOOK2, HS3ST4, HSFY1, HTT, IL22RA1, INSL6, IPO5P1, KIDINS220, KIF12, KIFC3, KIRREL2, KLF15, KLK1, KRT18P16, LIN7A, LLGL2, LOC440461, LRRC3B, LRRC40, LRRC74BNL, MAP1LC3BP1, MARCHF6, MATN4, MCF2L,
MDGA2, MECR, MIMS1, MLX, MPP3, MRPS18AP1, MTND2P32, MTRNR2L1, MTRNR2L10, MUC6, NAA30, NANOGP4, NAV3, NBEA, NDST4, NEK1, NEUROD6, NFIA, NFIB, NIPSNAP3A, NKX2-1, NOVA2, NR5A2, NRTN, NUDT3,
NUP188, NUP58, OCLM, OLA1P1, ONECUT1, OPCML, OTUB2, PAX3, PDIA2, PDZD9, PHF24, PIGCP1, PKHD1, PLA2G1B, PLAAT1, PLEKHH3, PLIN5, PMM1, PNLIP, PNLIPRP1, PNLIPRP2, PNMT, POGZ, POLR3B, POU5F1P6,
PRDM12, PRKCA, PRKY, PRPH2, PRRG1, PRSS1, PRSS2, PRSS3, PRSS3P2, RAB28P5, RAB2B, RAB3C, RAB8B, RAB9B, RASIP1, RASL10B, RB1CC1, RBPJL, REG1A, REG1B, REG1CP, REG3A, REG3G, REPS2, RFPL1,
RGS7, RIMKLBP1, RNF26, RP1-39G22.4, RP11-119F7.3, RP11-1212A22.1, RP11-1J11.1, RP11-242D8.2, RP11-329J18.4, RP11-368M16.3, RP11-382D8.3, RP11-401N16.2, RP11-428G5.7, RP11-474L23.3, RP11-540B6.3, RP11-556O9.4, RP11-5A19.5, RP3-347M6.1, RPH3AL, RPL23AP94, RPL31P58, RPL35AP32, RPL9P30, RPS3AP53, RPS6P25,
RRBP1, SBF2, SCTR, SEL1L, SERPINI2, SETP10, SFRP5, SFTA3, SHC2, SKOR2, SLC24A2, SLC25A25, SLC39A5, SLC4A4, SLC4A8, SNRPGP15, SNX32, SOD3, SOX6, SP8, SPATA13, SPINK1, SSXP10, STUM, STXBP6,
SYCN, SYT15, SYT6, TBC1D24, TBC1D8, TCAIM, TDH, TECPR1, TLE1, TMEM131L, TMEM61, TNKS, TPST2, TPTE2P6, TRAM1L1, TRIM26BP, TRIM6, TRO, TRPV6, TSPYL3, TUBBP10, TXNP6, UBASH3B, UBP1, UNC13B,
USP31, USP32P3, WDR36, WI2-89927D4.1, WNK2, XPR1, ZFHX3, ZFP1, ZFP28, ZFP82, ZHX1-C8orf76, ZNF138, ZNF20, ZNF415, ZNF480, ZNF517, ZNF534, ZNF652, ZNF689, ZNF721, ZNF780A, ZNF791, ZNF880, ZSCAN32
